Gene set: regulation of sarcomere organization (GO:0060297)
Species: Caenorhabditis elegans
Database: WormEnrichr library GO Biological Process AutoRIF Predicted zscore
Set type: genes predicted for the term from their co-expression with genes already linked to it

Genes (200):
AC3.5 acs-5 act-1 act-3 act-5 adt-2 aldo-1 alh-6 alp-1 anmt-2 aqp-7 asb-2 asg-2 C05D12.3 C06G1.1 C14H10.3 C15H9.9 C18B2.3 C18B2.5 C23H3.2 C46G7.2 C51E3.9 C55A6.12 cah-4 ceh-18
clik-3 col-125 col-166 col-168 col-170 cor-1 cpg-7 cpg-9 cpn-3 cpn-4 cpna-1 cpr-5 csq-1 ctsa-2 ctsa-3.1 D2092.4 deb-1 dim-1 dnj-24 dsc-4 eat-17 ech-5 egl-13 emb-9 epg-3
eps-8 exc-15 F07A11.4 F09B12.3 F21C10.7 F22E12.1 F33C8.4 F35A5.1 F35F10.6 F35H10.10 F38B2.4 F39H12.3 F40A3.6 F42H10.3 F43B10.1 F44B9.2 F46H5.7 F49E2.2 F53B3.6 F55A11.6 fbxl-4 gas-1 gldi-9 glt-1 gly-8
got-1.2 grd-5 gsnl-1 gst-26 gst-36 gta-1 gyg-1 H43E16.1 haao-1 haf-4 haf-9 him-4 hsp-25 hxk-2 idhb-1 idhg-2 ifa-1 ifb-1 ifc-2 ifd-1 ifp-1 itx-1 K02F3.2 K03B8.6 K09A9.6
K09E2.3 K09G1.1 ketn-1 kin-2 kvs-5 lec-1 lev-11 lim-9 mans-2 maph-1.1 mca-2 mct-3 mct-4 mec-5 mev-1 mlc-1 mlc-2 mlt-7 mua-6 mup-4 mxt-1 myo-3 ncx-1 nep-17 nep-2
nep-22 nhl-1 nkb-3 nrfl-1 pat-12 pat-2 pat-4 pcp-3 pfk-1.1 pfn-3 pho-1 pqn-22 pqn-35 prdh-1 ptc-3 ptr-14 pxl-1 R09H10.5 R13H4.2 ram-2 sdha-1 set-27 set-30 sfxn-5 skpo-3
sorb-1 T02D1.8 T08B1.1 T12D8.9 T19D12.1 T23E7.2 tag-18 tag-297 tba-4 test-1 tmem-24 tns-1 tnt-2 tpi-1 trak-1 tric-1B.1 ttr-18 ttr-31 ucr-2.1 ucr-2.2 unc-15 unc-27 unc-52 unc-54 unc-82
unc-95 unc-96 vab-19 vha-11 vha-12 vha-15 vha-20 vha-5 W04E12.7 W05F2.4 W06A7.2 wah-1 Y16B4A.2 Y43F8B.1 Y45F10B.13 Y47G6A.19 Y54E10A.17 ZC434.9 zig-12 zipt-13 ZK1058.9 ZK1321.4 ZK809.8 ZK909.3 zyx-1
